Phenotype: maG1
Species: Danio rerio
Database: ZFIN single-gene phenotypes, by affected structure or process
Description: Glomerulus located in the anteromedial  zone of the olfactory bulb.
Identifier: ZFA:0005715
Synonyms: medial anterior glomerulus 1
Parent terms: is a olfactory bulb glomerulus; part of anteromedial  zone olfactory bulb
Aspect: zebrafish anatomy

Genes whose perturbation gives this phenotype (1):
- robo2 (roundabout, axon guidance receptor, homolog 2 (Drosophila)): (has extra parts of type olfactory receptor cell neuron projection) robo2<ti272z/ti272z>; p201Tg; zf1063Tg ZDB-PUB-180201-7
